GO term: regulation of superoxide anion generation
Species: Bos taurus
Database: Gene Ontology annotations
Description: Any process that modulates the frequency, rate or extent of enzymatic generation of superoxide by a cell.
Identifier: GO:0032928
Synonyms: regulation of superoxide release
Parent terms: is a regulation of superoxide metabolic process
Regulates: regulates superoxide anion generation
Child terms with annotated genes: positive regulation of superoxide anion generation (7)
Aspect: biological process
Evidence codes: IEA electronic annotation

Genes annotated directly (1):
- SYK (spleen associated tyrosine kinase): involved in, IEA

Further genes annotated to more specific terms (6):
- F2RL1 (F2R like trypsin receptor 1)
- VIM (vimentin)
- TGFB1 (transforming growth factor beta 1)
- CLEC7A (C-type lectin domain containing 7A)
- PRKCD (protein kinase C delta)
- ITGAM (integrin subunit alpha M)
